# Post-Streptococcal Neurologic Disorders

Organism: Homo sapiens
Source: Enrichr library Rare Diseases AutoRIF ARCHS4 Predictions
Set type: genes associated with a disease
Resource: https://amp.pharm.mssm.edu/geneshot/

Genes (200):
GBP2, AQP4, APBB1, KNDC1, TMEM235, RAB3A, NDFIP1, GDI1, ASPNAT, PRKAR1B, SYN2, ATP6V0E2, GPRC5B, SYT1, CYFIP2, SNAP91, TTYH2, CD3E, MOG, IPCEF1, CYTH1, GABBR1, ZNF365, CPLX2, C1QB,
PTGDS, SPRYD3, PNMA8B, SNPH, SNAP25, DNM1, TPP1, CAMK4, DNAJB2, C1QC, SYT11, DAAM2, TP53INP2, MTSS2, SYP, TMOD2, S100B, RPH3A, PRR18, BAALC, NAPB, P2RX7, ATP1A2, CACNA1I, ATP1B2,
KCNJ9, VSNL1, RASSF4, PSD, SPOCK2, CLIP2, JUNB, MOBP, OLIG1, APLP1, FAM163B, PLEKHB1, MAOB, DNM3, ATP1A3, PIK3IP1, CBX7, TICAM1, NCDN, CAMK2A, TESPA1, PLEKHM2, SYN1, HPCAL4, B3GAT1,
FGF1, CALM3, DNAJC6, MAPRE3, FBXL16, RGCC, KIF1A, SLCO2B1, MAP1A, CST3, HIVEP2, CADM3, SARAF, NDRG4, TSC22D4, SV2B, CPLX1, TPPP, SCD5, MTURN, APBA2, THRA, PPP1R16B, IL10, PBXIP1,
HCN2, TNFAIP8, TOM1, FAIM2, AK5, MAPK8IP1, CEND1, VAMP2, CSF1R, ITPKB, CCL3, SPTBN4, LYNX1, RAPGEF4, CNP, KCNA2, MCF2L, SIRPA, NCS1, SEPTIN4, PCDHGC3, ATP2B2, IQSEC1, DLG4, LGI3,
TRAF1, RALGDS, PPP2R2C, SLC12A5, PRNP, NDRG2, NRXN2, KIF5A, CARNS1, SLC17A7, TNFAIP3, NINJ1, IGSF8, TOLLIP, MBP, ETNPPL, NRCAM, DTNA, CALM1, LMTK1, SCN1B, NFKBIA, NFASC, SLC6A1, WBP2,
NRGN, IDS, RAB6B, STX1B, KCNJ10, SLC1A2, ARHGEF4, CHN1, NFKB1, CCR5, TRAT1, KCNAB2, SNCB, DIRAS2, MAG, PAQR6, ICAM1, PFKFB3, TNFRSF1B, ABCA2, AGAP2, DLGAP1, STXBP1, ARID5A, SNN,
TLE5, GAS7, RUNDC3A, BRSK1, SLC25A18, GRIN1, SPARCL1, SLC6A17, GNAO1, ARAP2, KIAA0513, TUBB4A, CAMTA2, PHYHIP, PSAP, SLAMF1, PACSIN1, ZFYVE28, SLC22A17, ADCYAP1R1, IL10RA, AMPD3, PMP2, ABR, ITK
